Therapeutic Target Database, clinical trial target

Drugs by highest clinical status
Phase 3: Peginterferon lambda-1a (agonist)
Phase 1: PEG-Interferon lambda (IL-29) (agonist)

Function: Plays a critical role in the antiviral host defense, predominantly in the epithelial tissues. Acts as a ligand for the heterodimeric class II cytokine receptor composed of IL10RB and IFNLR1, and receptor engagement leads to the activation of the JAK/STAT signaling pathway resulting in the expression of IFN-stimulated genes (ISG), which mediate the antiviral state. Has a restricted receptor distribution and therefore restricted targets: is primarily active in epithelial cells and this cell type-selective action is because of the epithelial cell-specific expression of its receptor IFNLR1. Exerts an immunomodulatory effect by up-regulating MHC class I antigen expression. Cytokine with antiviral, antitumour and immunomodulatory activities.
Class: Cytokine: interleukin
Synonyms: ZCYTO21; Interleukin29; Interferon lambda1; Interferon lambda-1; IL-29; IFNlambda1; IFN-lambda-1; Cytokine Zcyto21
Gene: IFNL1
Target: Interleukin-29 (IL29)
